Relations of Homo sapiens NR1I2 in MSigDB transcription factor motif sets, through Pathway Commons

NR1I2 has its expression controlled by ESRRA.